regulation of translation
Aspergillus nidulans FGSC A4, Gene Ontology annotations

Any process that modulates the frequency, rate or extent of the chemical reactions and pathways resulting in the formation of proteins by the translation of mRNA or circRNA.

Identifier: GO:0006417
Synonyms: regulation of protein anabolism; regulation of protein biosynthesis; regulation of protein formation; regulation of protein synthesis
Parent terms: is a post-transcriptional regulation of gene expression; is a regulation of protein metabolic process
Regulates: regulates translation
Child terms with annotated genes: regulation of translational initiation (15); regulation of translational elongation (5); regulation of translational termination (3); negative regulation of translation (17); regulation of translation in response to stress (2); positive regulation of translation (16); regulation of mitochondrial translation (2); regulation of cytoplasmic translation (6)
Aspect: biological process
Evidence codes: IBA biological aspect of ancestor; IEA electronic annotation

Genes annotated directly (1):
- ANIA_04085 (protein phosphatase 2A structural subunit TPD3): involved in, IEA

Genes annotated directly: involved in, IBA (5):
- ANIA_01445 (protein-histidine N-methyltransferase)
- ANIA_06843 (mitochondrial 54S ribosomal protein YmL6)
- ANIA_08225 (mitochondrial 54S ribosomal protein MRPL1)
- ANIA_10173 (uncharacterized protein)
- ANIA_10734 (putative translational activator)

Further genes annotated to more specific terms (43):
- AN3055
- ANIA_00167 (translation initiation factor eIF2B subunit alpha)
- ANIA_00505 (putative nonsense-mediated mRNA decay protein Upf3)
- ANIA_00625 (rRNA (cytosine-C5-)-methyltransferase RCM1)
- ANIA_00974 (uncharacterized protein)
- ANIA_01013 (ribosomal 60S subunit protein L5)
- ANIA_01288 (La domain family)
- ANIA_01344 (translation initiation factor eIF2B subunit beta)
- ANIA_01521 (DNA-directed RNA polymerase II subunit RPB7)
- ANIA_02294 (Elongator subunit ELP3)
- ANIA_02751 (protein pat1)
- ANIA_03413 (40S ribosomal protein uS5)
- ANIA_04015 (Eukaryotic translation initiation factor eIF-5A)
- ANIA_04125 (RidA family protein)
- ANIA_04315 (putative AAA family ATPase GCN20)
- ANIA_04875 (RMD1 family protein)
- ANIA_04965 (CCR4-NOT core subunit CDC39)
- ANIA_05111 (putative zinc knuckle domain protein (Byr3))
- ANIA_06067 (translation initiation factor eIF5)
- ANIA_06228 (uncharacterized protein)
- ANIA_06599 (post-initiation translation factor DPC29)
- ANIA_06651 (putative mRNA-nucleus export ATPase (Elf1))
- ANIA_06864 (translation initiation factor eIF2B subunit delta)
- ANIA_07321 (protein hriA)
- ANIA_07450 (putative mitochondrial respiratory complex I chaperone (Cia84))
- ANIA_07554 (oxidative DNA demethylase)
- ANIA_08173 (IMPACT family protein)
- ANIA_09123 (RidA family protein)
- ANIA_09338 (RidA family protein)
- ANIA_09469 (mitochondrial 54S ribosomal protein YmL23)
- ANIA_10459 (translation initiation factor eIF2B catalytic subunit epsilon)
- ANIA_10551 (Elongator subunit IKI3)
- cpcB (guanine nucleotide-binding protein subunit beta)
- cpcC (serine/threonine-protein kinase gcn2)
- ded1
- dhh1 (DExD/H-box ATP-dependent RNA helicase DHH1)
- gisB (putative zinc knuckle nucleic acid binding protein)
- guf1
- hcr1
- rmt2 (protein-arginine N5-methyltransferase)
- rpl16a (ribosomal 60S subunit protein L16)
- skpA (SCF ubiquitin ligase subunit skpA)
- ssdA (mRNA-binding translational repressor SSD1)
